Organism: Danio rerio
Source: Gene Ontology annotations
Aspect: cellular component
Evidence codes: IBA biological aspect of ancestor; IEA electronic annotation

Genes annotated directly (3):
- mlst8 (MTOR associated protein, LST8 homolog (S. cerevisiae)): part of, IEA; IBA
- rptor (regulatory associated protein of MTOR, complex 1): part of, IEA; IBA
- mtor (mechanistic target of rapamycin kinase): part of, IEA

GO term: TORC1 complex
A protein complex that contains at least TOR (target of rapamycin) and Raptor (regulatory-associated protein of TOR), or orthologs of, in complex with other signaling components. Mediates the phosphorylation and activation of S6K. In Saccharomyces, the complex contains Kog1p, Lst8p, Tco89p, and either Tor1p or Tor2p.
Identifier: GO:0031931
Synonyms: nutrient sensitive complex; rapamycin and nutrient-sensitive TOR complex; TOR complex 1; TORC 1 complex; TORC1
Parent terms: is a TOR complex
